Organism: Homo sapiens
Source: GTRD 20.06 (part 3 of 3)
Method: at least one ChIP-seq meta-cluster of the factor in the promoter, -1000 to +100 bp from the transcription start site

Bound genes, continued:
NSL1, NSMCE2, NSMCE4A, NSMF, NSUN2, NSUN3, NSUN4, NSUN5, NSUN6, NT5C3AP1, NT5DC2, NTAN1, NTAN1P2, NTAQ1, NTN4, NTPCR, NTRK1, NUBP1, NUBP2, NUBPL, NUDT1, NUDT14, NUDT17, NUDT21, NUDT22,
NUDT4, NUDT6, NUDT9, NUF2, NUFIP1, NUFIP2, NUMA1, NUP153, NUP160, NUP188, NUP210, NUP42, NUP50, NUP50-DT, NUP58, NUP85, NUP88, NUP93-DT, NUSAP1, NXF1, NXPH1, NXT1, NYAP1, OAS3, OASL,
OCLN, OCRL, ODAD1, ODAD4, ODC1, ODR4, OGDHL, OGFOD2, OGFOD3, OGFR, OGFRL1, OIP5, OLA1, OLFM2, OLFM3, OLIG1, OLMALINC, OOEP, OPRL1, OR1R1, OR2W1-AS1, ORAI1, ORAI3, ORC2, ORC3,
ORC4, ORC5, ORC6, ORMDL2, ORMDL3, OS9, OSBPL11, OSBPL1A, OSBPL3, OSBPL7, OSBPL8, OSBPL9, OSCAR, OSER1, OSER1-DT, OSR2, OST4, OSTF1, OTUD4, OTUD5, OTULIN, OTULIN-DT, OTX1, OVOL1, OXA1L,
OXA1L-DT, OXNAD1, OXSM, OXSR1, P2RX4, P2RY2, P2RY6, P2RY8, PABIR1, PABPC1, PABPC1L, PABPC4, PABPN1, PACRGL, PACS1, PACS2, PADI4, PAF1, PAFAH1B2, PAFAH1B3, PAFAH2, PAH, PAICS, PAK1, PALB2,
PALLD, PALM, PALM2, PALM2AKAP2, PALS1, PALS2, PAN2, PANK3P1, PAPLN, PAPOLA, PAPOLB, PAPOLG, PAPSS1, PAQR4, PARD3B, PARK7, PARL, PARP1, PARP11, PARP1P1, PARP2, PARP8, PARS2, PARVA, PATL1,
PATL1-DT, PATZ1, PAWRP1, PAX8, PAX8-AS1, PAXBP1, PAXIP1, PAXIP1-DT, PBK, PBRM1, PBX2, PBX3, PC, PCBP1-AS1, PCBP2, PCBP4, PCDH17, PCDH8, PCDH9, PCDHGA8, PCF11, PCGF1, PCGF5, PCID2, PCIF1,
PCK2, PCLAF, PCM1, PCMTD1, PCNT, PCNX2, PCSK7, PCTP, PCYT2, PDCD10, PDCD5, PDCD6, PDCL2, PDE1C, PDE3B, PDE4A, PDE5A, PDE6B, PDE6D, PDE7A, PDE8A, PDHX, PDIA4, PDIA5, PDIK1L,
PDK1, PDK2, PDP1, PDPR2P, PDRG1, PDS5A, PDS5B, PDXDC1, PDXK, PDXP, PDXP-DT, PDZD2, PDZD9, PEAK1, PEAR1, PEBP4, PECR, PEDS1, PEDS1-UBE2V1, PEF1, PELI1, PELI2, PELI3, PELO-AS1, PELP1,
PELP1-DT, PEMT, PER1, PERM1, PERP, PES1, PET117, PEX11G, PEX12, PEX13, PEX14, PEX19, PEX26, PEX3, PEX39, PEX5, PFAS, PFDN4, PFDN5, PFKFB2, PFKFB3, PFKFB3-AS1, PFKM, PFN2, PGAP1,
PGAP2, PGAP3, PGAP6, PGCKA1, PGGHG, PGK1, PGLYRP1, PGP, PGPEP1, PGPEP1L, PHACTR2, PHB1, PHB2, PHC2, PHF1, PHF10, PHF14, PHF19, PHF2, PHF20, PHF7, PHIP, PHKG1, PHKG2, PHLDA1-AS1,
PHLDB1, PHLPP2, PHOSPHO1, PHTF2, PHYH, PIAS4, PICALM, PICK1, PIDD1, PIERCE1, PIEZO1, PIEZO2, PIGG, PIGH, PIGN, PIGO, PIGO-AS1, PIGU, PIGV, PIGW, PIGX, PIGZ, PIH1D1, PIK3C3, PIK3IP1,
PIK3R1, PIK3R4, PIKFYVE, PIN1, PIN1-DT, PINK1, PIP4K2A, PIP4P1, PIP4P2, PIP5K1A, PIP5KL1, PITHD1, PITPNA-AS1, PITPNC1, PITPNM1, PIWIL4, PJA2, PKD1, PKD1L1, PKD2, PKDCC, PKIA, PKIG, PKM, PKMYT1,
PKN1, PLA2G4C, PLA2G4E-AS1, PLA2G6, PLAAT5, PLAC8, PLAU, PLBD1-AS1, PLBD2, PLCB2, PLCB4, PLCD1, PLCD3, PLCXD1, PLCXD2, PLD1, PLD2, PLD3, PLEKHA2, PLEKHA8P1, PLEKHB1, PLEKHF1, PLEKHG3, PLEKHH1, PLEKHH2,
PLEKHH3, PLEKHJ1, PLEKHM1P1, PLEKHM3, PLEKHO2, PLGRKT, PLK1, PLK3, PLOD1, PLOD3, PLPP3, PLPPR2, PLRG1, PLSCR1, PLSCR3, PLXDC1, PLXNA2, PLXNB1, PLXNC1, PMEL, PMEPA1, PMP22, PMPCA, PMS2P4, PNKD,
PNPLA6, PNPLA8, PNPT1, PNRC1, PNRC1-DT, POC5, POFUT3, POGK, POGLUT1, POGLUT2, POLD2, POLD3, POLE, POLE4, POLG, POLG-DT, POLI, POLM, POLR1A, POLR1B, POLR1G, POLR1H, POLR1HASP, POLR2E, POLR2F,
POLR2I, POLR2J3-UPK3BL2, POLR2M, POLR3B, POLR3F, POLR3G, POM121L3P, POMGNT1, POMK, POMT1, POMT2, PON2, PON3, POR, POT1, POU2AF1, POU2F2, POU3F1, POU3F2, PPARG, PPARGC1B, PPAT, PPEF1, PPFIA4, PPFIBP1,
PPHLN1, PPIAP56, PPIB, PPIE, PPIEL, PPIF, PPIH, PPIL2, PPIL3, PPL, PPM1A, PPM1B, PPM1H, PPM1K, PPM1K-DT, PPM1L, PPM1M, PPOX, PPP1CA, PPP1R10, PPP1R13B, PPP1R13B-DT, PPP1R13L, PPP1R14A, PPP1R14C,
PPP1R16A, PPP1R16B, PPP1R17, PPP1R1C, PPP1R2, PPP1R36, PPP1R37, PPP1R3B, PPP1R3B-AS1, PPP1R3D, PPP1R42, PPP1R9A, PPP2CA, PPP2R1A, PPP2R1B, PPP2R2A, PPP2R2C, PPP2R2D, PPP2R3C, PPP2R5C, PPP3CB, PPP3CB-AS1, PPP3CC, PPP3R1, PPP4R1,
PPP4R3B, PPP4R3B-DT, PPP4R4, PPP5C, PPP5D1P, PPP6R1, PPP6R3, PPRC1, PPT1, PRAF2, PRCP, PRDM1, PRDM10-DT, PRDM11, PRDM2, PRDM4, PRDM8, PRDX1, PRDX6, PRELID1P1, PREPL, PRICKLE1, PRIMA1, PRKAA2, PRKAB1,
PRKAB1-AS1, PRKACA, PRKAG1, PRKAG2, PRKAR1A, PRKAR1B, PRKAR2A, PRKAR2A-AS1, PRKAR2B, PRKCA, PRKCB, PRKCD, PRKCG, PRKD2, PRKD3, PRKD3-DT, PRKDC, PRKRIP1, PRKY, PRMT1, PRMT2, PRMT3, PRMT5, PRMT5-DT, PRMT7,
PRODHLP, PROK2, PRORP, PRORSD1P, PROS1, PROSER1, PROX1, PROX1-AS1, PRPF18, PRPF19, PRPF3, PRPF38A, PRPF4, PRPF40B, PRPSAP1, PRPSAP2, PRR12, PRR14, PRR14L, PRR19, PRR5, PRR7, PRRC2A, PRRG4, PRSS12,
PRSS27, PRSS3, PRSS36, PRSS51, PRTG, PRUNE1, PRXL2A, PRXL2C, PSAP, PSD, PSD2-AS1, PSEN1, PSEN2, PSENEN, PSIP1, PSKH2, PSMA1, PSMA2, PSMA5, PSMA6, PSMA7, PSMA8, PSMB1, PSMB5, PSMB7,
PSMC3, PSMC3IP, PSMC6, PSMD2, PSMD3, PSMD6, PSMD7, PSMD7-DT, PSME2, PSME3, PSMG3, PSMG3-AS1, PSMG4, PSPC1, PSRC1, PSTPIP1, PTAFR, PTAR1, PTBP1, PTCD3, PTCH1, PTCH2, PTCRA, PTDSS2, PTEN,
PTGER2, PTGER4, PTGES2, PTGES2-DT, PTGES3, PTGR1, PTGR2, PTGS2, PTH1R, PTH2R, PTHLH, PTK7, PTMA, PTMAP5, PTOV1, PTPDC1, PTPN5, PTPN7, PTPRCAP, PTPRD, PTPRD-AS1, PTPRE, PTPRJ, PTPRS, PTTG1IP,
PUM2, PURA, PURB, PUS10, PUSL1, PVALB, PVT1, PWP1, PWWP3A, PXDN, PXDNL, PXMP2, PXT1, PXYLP1, PYCARD, PYCR1, PYCR2, PYM1, PYROXD1, PYROXD2, QARS1, QDPR, QKI, QNG1, QPCTL,
QPRT, QRFPR, QSER1, QSOX2, QTRT1, R3HCC1, R3HCC1L, R3HDM2, R3HDM2-DT, R3HDML-AS1, RAB11A, RAB11FIP3, RAB12, RAB14, RAB15, RAB1B, RAB20, RAB26, RAB27B, RAB28, RAB29, RAB2A, RAB2B, RAB31, RAB33B,
RAB33B-AS1, RAB36, RAB3D, RAB3IL1, RAB3IP, RAB3IP-DT, RAB4A, RAB4A-AS1, RAB5IF, RAB6A, RAB8A, RAB9A, RABEP2, RABGEF1, RABGGTA, RABL3, RABL6, RAC2, RAC3, RACGAP1, RAD1, RAD17, RAD18, RAD23A, RAD51,
RAD51-AS1, RAD51AP1, RAD51AP2, RAD51B, RAD51C, RAD51D, RAD52, RAD9A, RAE1, RAET1G, RAG2, RALA, RALGAPA2, RALGDS, RALGPS1, RALGPS2, RALY, RALYL, RAN, RANBP6, RANBP9, RANGRF, RAP1A, RAP1B, RAPGEF4,
RARG, RARS2, RASA2, RASD1, RASGRP2, RASL10A, RASL10B, RASSF4, RASSF5, RB1, RB1-DT, RBBP5, RBBP6, RBBP8, RBBP9, RBFOX1, RBFOX2, RBIS, RBL2, RBM10, RBM12B, RBM12B-DT, RBM15, RBM15B, RBM17,
RBM19, RBM22, RBM27, RBM27-POU4F3, RBM28, RBM3, RBM33, RBM33-DT, RBM34, RBM4, RBM42, RBM43, RBM47, RBM5, RBM6, RBM7, RBMS3, RBPJL, RBSN, RBX1, RC3H2, RCAN1, RCBTB2, RCC1, RCHY1,
RCN2, RCOR1, RCOR3, RDH10, RDH13, RDH14, RDM1P5, RDX, RDXP1, REC114, RECQL4, REDIC1, RELN, REPS1, RER1, RERE, RERG, REST, REV1, REX1BD, REXO2, REXO4, REXO5, RF02164, RFC1,
RFC2, RFC4, RFC5, RFFL, RFT1, RFWD3, RFX1, RFX2, RFX5, RFX5-AS1, RFX6, RFXANK, RGCC, RGL2, RGL3, RGL4, RGMA, RGN, RGR, RGS10, RGS16, RGS19, RGS2, RGS3, RGS5,
RGS6, RGS7, RHBDF1, RHCE, RHEBL1, RHOA, RHOBTB2, RHOBTB2-AS1, RHOC, RHOF, RHOH, RHOQ, RHOT2, RIBC1, RIC8B, RICTOR, RIF1, RIIAD1, RILP, RIMKLA, RIMOC1, RIMS2, RING1, RINL, RINT1,
RIOK3, RIPK1, RIPOR1, RIPOR2, RIPOR3, RIT1, RITA1, RMDN1, RMDN2, RMDN3, RMI1, RMND1, RMND5A, RMND5B, RMP24, RMP64, RMRP, RN7SKP114, RN7SL1, RN7SL2, RN7SL471P, RN7SL521P, RN7SL555P, RN7SL685P, RN7SL832P,
RN7SL835P, RNA5SP21, RNA5SP379, RNA5SP530, RNA5SP60, RNASE11, RNASE4, RNASEH2C, RND3, RNF10, RNF103, RNF103-CHMP3, RNF111, RNF113A, RNF113B, RNF121, RNF13, RNF135, RNF139-DT, RNF14, RNF141, RNF144B, RNF145, RNF14P3, RNF152,
RNF157, RNF157-AS1, RNF166, RNF167, RNF169, RNF181, RNF182, RNF187, RNF19B, RNF212, RNF213, RNF214, RNF215, RNF216, RNF220, RNF225, RNF227, RNF25, RNF26, RNF31, RNF38, RNF4, RNH1, RNU1-1, RNU1-2,
RNU11, RNU2-2, RNU2-63P, RNU4-2, RNU4ATAC, RNU5A-1, RNU5B-1, RNU5E-1, RNU5F-1, RNU6-1055P, RNU6-1105P, RNU6-1148P, RNU6-1238P, RNU6-615P, RNU6-696P, RNU6-7, RNU6-8, RNU6-826P, RNU6-951P, RNU6ATAC, RNU7-1, RNU7-182P, RNU7-27P, RNVU1-1, RNVU1-19,
RNVU1-2, RNVU1-27, RNVU1-28, RNVU1-2A, RNVU1-6, RNY4P30, RO60, ROCK1, ROCK1P1, ROCK2, ROPN1L, RORA-AS1, ROSSALIND, RP2, RP9, RP9P, RPA3, RPAIN, RPF2, RPGR, RPGRIP1, RPGRIP1L, RPL10, RPL12, RPL13A,
RPL13P2, RPL13P5, RPL17, RPL17-C18orf32, RPL18A, RPL19, RPL21P101, RPL22, RPL22L1, RPL23A, RPL23AP5, RPL23AP79, RPL26, RPL26L1, RPL26L1-AS1, RPL27A, RPL27AP2, RPL29, RPL3, RPL31, RPL31P2, RPL32, RPL35, RPL36, RPL36AL,
RPL36P12, RPL37, RPL37A, RPL37A-DT, RPL39L, RPL6, RPL6P4, RPL7, RPL9, RPN2, RPP21, RPP25L, RPP30, RPP38, RPP38-DT, RPP40, RPRD1A, RPRD2, RPS11, RPS13, RPS16, RPS18, RPS19BP1, RPS2, RPS20,
RPS21, RPS21-DT, RPS25, RPS27AP4, RPS29, RPS2P1, RPS2P10, RPS3, RPS4XP16, RPS5, RPS6, RPS6KA1, RPS6KA3, RPS6KA5, RPS8P1, RPSAP31, RPUSD3, RRAD, RRAGC-DT, RRAGD, RRBP1, RRN3, RRP12, RRP15, RRP7A,
RRP8, RSAD1, RSAD2, RSPH14, RSRC1, RSRC2, RSRP1, RSU1, RTEL1, RTEL1-TNFRSF6B, RTN1, RTTN, RUBCN, RUBCNL, RUFY1, RUFY2, RUFY4, RUNX2, RUNX3, RUSC1, RUSF1, RUSF1-DT, RUVBL1, RXRB, RXYLT1,
RYR1, S100A11, S100A2, S100B, S1PR1, S1PR4, S1PR5, SAAL1, SAC3D1, SACK1A, SACK1D, SACK1E, SACK1F, SACM1L, SAE1, SAFB, SAFB2, SALL4P1, SAMD11, SAMD14, SAMD15, SAMD4A, SAMD4B, SANBR, SAP25,
SAP30L, SAP30L-AS1, SAR1B, SARAF, SARM1, SARNP, SARS1, SARS2, SAT1, SAT1-DT, SAT2, SATB1, SAV1, SAXO1, SAXO2, SAXO6, SAYSD1, SBF2, SBNO1, SBNO1-AS1, SCAF11, SCAF4, SCAMP2, SCAMP3, SCAMP4,
SCAMP5, SCAND3, SCAND3-AS1, SCAP, SCARA3, SCARNA13, SCARNA16, SCFD1, SCGB3A1, SCGN, SCLT1, SCLY, SCMH1, SCMH1-DT, SCN11A, SCN1B, SCO1, SCRIB, SCRN2, SCRN3, SCUBE3, SCYL1, SDAD1P1, SDC1, SDC3,
SDCBP, SDE2, SDF2, SDHAP1, SDHAP3, SDHD, SDR42E1, SEC11A, SEC13, SEC14L1, SEC14L2, SEC16A, SEC22A, SEC23B, SEC24B, SEC24B-AS1, SEC24C, SEC31B, SEC61A2, SEC61B, SEC61G, SEC61G-DT, SEC63, SECISBP2, SEH1L,
SEL1L2, SELENBP1, SELENOF, SELENOH, SELENOM, SELENON, SEMA3F, SEMA4B, SEMA4D, SEMA5B, SEMA6D, SENP1, SENP2, SEPHS1, SEPTIN1, SEPTIN11, SEPTIN3, SEPTIN4, SEPTIN7, SEPTIN7-DT, SEPTIN7P13, SEPTIN7P6, SEPTIN8, SEPTIN9, SEPTIN9-DT,
SERBP1, SERF2, SERINC4, SERINC5, SERP1, SERPINA1, SERPINA10, SERPINE1, SERPINE2, SERPINF1, SERPING1, SERPINH1, SERPINI1, SERTAD2, SERTAD3, SERTAD3-AS1, SESN1, SET, SETBP1, SETBP1-DT, SETD1A, SETD1B, SETD5, SETDB1, SETMAR,
SETX, SEZ6, SEZ6L2, SF1, SF3A1, SF3A2, SF3A3, SF3B2, SF3B3, SF3B4, SFI1, SFMBT2, SFSWAP, SFTA3, SFTPC, SFXN2, SFXN4, SGCB, SGK1, SGK3, SGO1, SGO2, SGSM1, SGSM2, SGSM3,
SGTB, SH2B1, SH2D3A, SH2D6, SH2D7, SH3BGRL3, SH3BP1, SH3BP2, SH3BP5L, SH3GL1, SH3GLB1, SH3PXD2A, SH3RF2, SH3TC1, SHARPIN, SHBG, SHC2, SHC4, SHF, SHISA8, SHISAL2A, SHKBP1, SHMT2, SHOC1, SHOC2,
SHOX2, SHQ1, SHROOM1, SHROOM3, SIAH1, SIDT2, SIGIRR, SIGLEC15, SIK3, SIKE1, SIL1, SIPA1L1, SIRAL2, SIRT2, SIRT5, SIRT7, SIT1, SIX2, SIX4, SIX5, SKIC2, SKIC8, SKIDA1, SKP2, SLAIN1,
SLC10A7, SLC12A1, SLC12A7, SLC13A3, SLC15A3, SLC15A4, SLC16A1, SLC16A12, SLC16A7, SLC17A9, SLC18B1, SLC19A1, SLC19A2, SLC1A5, SLC1A6, SLC1A7, SLC20A2, SLC22A17, SLC22A31, SLC22A4, SLC22A5, SLC23A2, SLC24A4, SLC25A10, SLC25A11,
SLC25A12, SLC25A16, SLC25A1P5, SLC25A23, SLC25A24, SLC25A25, SLC25A26, SLC25A29, SLC25A35, SLC25A36, SLC25A45, SLC25A5, SLC25A5-AS1, SLC25A52, SLC27A4, SLC27A5, SLC27A6, SLC29A1, SLC2A1, SLC2A1-DT, SLC2A14, SLC30A3, SLC30A4, SLC30A5, SLC30A7,
SLC33A1, SLC33A2, SLC34A3, SLC35A1, SLC35B1, SLC35B4, SLC35E1, SLC35F2, SLC35F4, SLC35F5, SLC35G1, SLC36A1, SLC37A1, SLC37A3, SLC37A4, SLC38A12, SLC38A2, SLC38A2-AS1, SLC38A4-AS1, SLC38A6, SLC39A1, SLC39A12, SLC39A3, SLC39A7, SLC39A8,
SLC3A2, SLC41A2, SLC41A3, SLC41A3-AS1, SLC43A2, SLC44A1, SLC44A3, SLC44A3-AS1, SLC46A3, SLC49A3, SLC49A4, SLC4A2, SLC4A5, SLC4A8, SLC4A8-AS1, SLC5A2, SLC5A3, SLC5A6, SLC60A2, SLC60A2-DT, SLC61A1, SLC66A1, SLC66A3, SLC67A2, SLC6A13,
SLC6A15, SLC6A20, SLC6A6, SLC6A7, SLC7A1, SLC7A5P1, SLC7A7, SLC8A1, SLC8A2, SLC8B1, SLC9A1, SLC9A3P2, SLC9A5, SLC9A7, SLC9A8, SLC9D1, SLCO3A1, SLCO6A1, SLF1, SLF2, SLFN11, SLFN13, SLFN5, SLIRP, SLITRK3,
SLITRK5, SLK, SLX4, SLX9, SMAD2, SMAD3-AS1, SMAD4, SMAD6, SMAD7, SMAP2, SMARCAD1, SMARCAD1-DT, SMARCAL1, SMARCC1, SMARCD1, SMARCD2, SMARCD3, SMC1A, SMC2, SMC3, SMC4, SMC6, SMCO4, SMCR8, SMG1,
SMG1P1, SMG1P3, SMG1P5, SMG5, SMIM10L2B, SMIM13, SMIM19, SMIM2-AS1, SMIM29, SMIM36, SMIM47, SMKR1, SMO, SMOX, SMS, SMTN, SMTNL2, SMYD2, SNAP23, SNAP25-AS1, SNAP47, SNAPC1, SNAPC3, SNAPC5, SNED1,
SNHG1, SNHG10, SNHG11, SNHG12, SNHG16, SNHG17, SNHG20, SNHG21, SNHG28, SNHG29, SNHG3, SNHG32, SNHG4, SNHG5, SNORA13, SNORA16A, SNORA5A, SNORA71D, SNORA78, SNORA7A, SNORD118, SNORD15A, SNORD1C, SNORD2, SNORD25,
SNORD26, SNORD42B, SNORD43, SNORD48, SNORD49A, SNORD50B, SNORD54, SNORD58A, SNORD58B, SNORD59A, SNORD88A, SNORD88B, SNRK, SNRNP200, SNRNP40, SNRNP70, SNRPA1, SNRPA1-DT, SNRPB, SNRPC, SNRPD2, SNRPE, SNRPF, SNRPF-DT, SNRPN,
SNTB2, SNU13, SNUPN, SNX1, SNX10, SNX10-AS1, SNX12, SNX15, SNX16, SNX24, SNX25, SNX25P1, SNX30, SNX30-DT, SNX33, SNX5, SNX9, SOAT1, SOAT2, SOCS2, SOCS2-AS1, SOCS5P2, SOCS5P3, SOD2, SON,
SORD, SOS1, SOS2, SOX21, SOX21-AS1, SOX6, SP1, SP100, SP7, SPA17, SPACA6, SPAG1, SPAG4, SPAG7, SPAST, SPATA13, SPATA17, SPATA18, SPATA22, SPATA32, SPATA4, SPATS1, SPATS2, SPC24, SPC25,
SPDYA, SPDYC, SPECC1, SPECC1-DT, SPEG, SPHK2, SPIDR, SPINDOC, SPINT1, SPIRE2, SPNS3, SPO11, SPOCD1, SPOCK1, SPOCK3, SPPL3, SPRED1, SPRED2, SPRY2, SPRY3, SPRYD4, SPRYD7, SPSB1, SPSB3, SPSB4,
SPTAN1, SPTB, SPTBN1, SPTBN5, SPTLC1, SPTSSB, SPTY2D1, SPX, SRA1, SRBD1, SRC, SRCIN1, SRD5A1, SREBF2, SREK1, SRGAP3, SRI, SRM, SRP19, SRP54, SRPK1, SRPK3, SRPRB, SRRM2, SRRM2-AS1,
SRRT, SRSF1, SRSF10, SRSF11, SRSF3, SS18L1, SS18L2, SSBP3, SSH1, SSH2, SSH3, SSPN, SSR3, SSRP1, SSUH2, ST13, ST13P17, ST13P4, ST18, ST3GAL2, ST3GAL4, ST6GALNAC3, ST6GALNAC6, ST6GALNAC6-1, ST7L,
ST8SIA4, ST8SIA5, STAC, STAG2, STAG3L4, STAMBP, STARD10, STARD3, STARD5, STARD9, STAT5A, STAT5B, STAT6, STC1, STIL, STIM1, STIP1, STK10, STK11, STK11IP, STK16, STK25, STK36, STK38, STK38L,
STK4, STK4-DT, STMN1, STMN3, STMND1, STOM, STOML2, STON2, STOX2, STPG1, STPG2, STRA6, STT3B, STX11, STX16, STX16-NPEPL1, STX18, STX18-AS1, STX1B, STX4, STX5, STX5-DT, STXBP2, STXBP4, STYK1,
STYX, STYXL1, STYXL2, SUCLG1, SUCLG2, SUCLG2-DT, SUCO, SUFU, SUGCT, SUGP1, SUGT1, SUGT1-DT, SUGT1P1, SUGT1P3, SULF1, SULT1A1, SULT6B1, SUMF2, SUMO2, SUMO3, SUN1, SUN2, SUPT16H, SUPT3H, SUPT4H1,
SUPT5H, SUSD4, SV2C, SVIL-AS1, SVIP, SWSAP1, SWT1, SYBU, SYCE1L, SYCE2, SYCP2, SYN3, SYNCRIP, SYNCRIPP1, SYNE3, SYNE3-AS1, SYNGAP1, SYNGR3, SYNJ1, SYNJ2, SYNPO2L, SYPL1, SYPL2, SYT16, SYT2,
SYT5, SYT7, SYVN1, SZRD1, TACC2, TACC3, TADA2A, TADA3, TAF13, TAF1B, TAF1C, TAF4, TAF5L, TAF6, TAF6L, TAF7, TAF9, TAFA2, TANGO6, TANK, TAP2, TAPBPL, TAPT1, TAPT1-AS1, TARBP2,
TARS3, TAS1R1, TASOR2, TASP1, TAT-AS1, TATDN3, TAX1BP1, TBC1D1, TBC1D14, TBC1D16, TBC1D17, TBC1D22B, TBC1D23, TBC1D30, TBC1D31, TBC1D32, TBC1D5, TBC1D8, TBC1D8-AS1, TBC1D9, TBC1D9B, TBCB, TBCCD1, TBCD, TBCK,
TBL1XR1, TBPL1, TBX20, TBX5, TBXA2R, TCAF1, TCAP, TCEA1, TCEA2, TCEANC2, TCF20, TCF3, TCF4, TCF7, TCF7L1, TCF7L2, TCP11L1, TCP11L2, TCTA, TCTN3, TDG, TDP1, TDP2, TDRD1, TDRD3,
TDRD7, TDRKH, TDRKH-AS1, TEAD4, TECPR2, TECR, TEDC2, TEFM, TEKT4, TEN1-CDK3, TENM4, TENT4B, TERF1, TERF2, TESMIN, TET3, TEX10, TEX14, TEX19, TEX2, TEX26, TEX26-AS1, TEX261, TEX56P, TEX9,
TFAM, TFAP2A, TFDP2, TFEB, TFG, TGFB1, TGFB1I1, TGFB3, TGFBI, TGFBR1, TGFBRAP1, TGIF1, TH2LCRR, THADA, THAP1, THAP12P3, THAP3, THAP6, THAP8, THBD, THBS1, THBS2, THBS3, THBS4, THEM4,
THEM6, THNSL1, THOC1, THOC5, THOP1, THUMPD2, THUMPD3, THUMPD3-AS1, THYN1, TIA1, TIAL1, TICAM1, TIFA, TIGAR, TIGD2, TIGD5, TIGD6, TIGD7, TIMM10, TIMM17A, TIMM21, TIMM44, TIMM50, TIMM8B, TIMMDC1,
TINF2, TIPARP, TIPE1, TIPIN, TIRAP, TJAP1, TJP2, TJP3, TK1, TK2, TKFC, TKT, TLCD3A, TLCD4, TLCD4-RWDD3, TLE1, TLE1-DT, TLE2, TLE3, TLE5, TLE6, TLN1, TLX1, TLX2, TM2D1,
TM4SF19-AS1, TM7SF2, TM9SF1, TMA16, TMBIM4, TMC6, TMC7, TMCC2, TMCO6, TMED1, TMED5, TMED8, TMED9, TMEM107, TMEM109, TMEM11, TMEM11-DT, TMEM114, TMEM120B, TMEM121B, TMEM123, TMEM123-DT, TMEM128, TMEM130, TMEM131,
TMEM132E, TMEM134, TMEM135, TMEM14A, TMEM14B, TMEM14B-DT, TMEM14C, TMEM150A, TMEM154, TMEM167B, TMEM167B-DT, TMEM169, TMEM170A, TMEM178A, TMEM179B, TMEM182, TMEM184A, TMEM184B, TMEM200C, TMEM204, TMEM205, TMEM208, TMEM209, TMEM213, TMEM214,
TMEM216, TMEM217, TMEM219, TMEM221, TMEM222, TMEM223, TMEM225B, TMEM229A, TMEM231, TMEM248, TMEM250, TMEM253, TMEM256, TMEM26-AS1, TMEM260, TMEM266, TMEM267, TMEM268, TMEM271, TMEM30A-DT, TMEM35B, TMEM39A, TMEM42, TMEM44, TMEM53,
TMEM59, TMEM60, TMEM61, TMEM62, TMEM63B, TMEM64, TMEM67, TMEM70, TMEM72-AS1, TMEM74B, TMEM79, TMEM87B, TMEM89, TMEM8B, TMEM91, TMEM92, TMEM94, TMEM9B, TMPOP2, TMPRSS12, TMPRSS4, TMSB15B, TMSB4X, TMTC1, TMUB1,
TMUB2, TMX3, TNFAIP1, TNFAIP3, TNFAIP8, TNFRSF10A, TNFRSF10A-DT, TNFRSF10B-AS1, TNFRSF11A, TNFRSF13C, TNFSF11, TNFSF13, TNIK, TNIP1, TNIP3, TNK2, TNKS2, TNKS2-DT, TNNC1, TNNC2, TNNI2, TNNI3, TNNT1, TNPO1, TNPO2,
TNPO3, TNRC6A, TNRC6B, TNRC6C, TNS2-AS1, TNS4, TOB1, TOB1-AS1, TOGARAM2, TOLLIP, TOLLIP-DT, TOM1, TOM1L2, TOMM22, TOMM40, TOMM5, TOMM6, TOMM7, TOP1, TOP1MT, TOP2A, TOP2B, TOP3A, TOP6BL, TOPBP1,
TOR1AIP2, TOX, TOX-DT, TOX2, TOX4, TP53, TP53BP1, TP53I3, TPD52, TPD52L2, TPI1P2, TPM2, TPP1, TPPP3, TPR, TPRG1L, TPST1, TRABD2B, TRADD, TRAF1, TRAF2, TRAK1, TRAM2, TRAM2-AS1, TRAP1,
TRAPPC1, TRAPPC10, TRAPPC11, TRAPPC2B, TRAPPC2L, TRAPPC4, TRAPPC6A, TRBJ2-1, TRBJ2-5, TRBJ2-6, TRBJ2-7, TRBV3-1, TRBV6-6, TREM1, TREML4, TRGV2, TRIB1, TRIB2, TRIM13, TRIM14, TRIM17, TRIM2, TRIM21, TRIM24, TRIM25,
TRIM26, TRIM3, TRIM33, TRIM41, TRIM46, TRIM59, TRIM65, TRIM69, TRIOBP, TRIP10, TRIP11, TRIP12, TRIP13, TRIP4, TRMO, TRMT1, TRMT10B, TRMT13, TRMT1L, TRMT5, TRMT6, TRMU, TRNAU1AP, TRNT1, TROAP,
TRPC3, TRPC4AP, TRPM2, TRPM3, TRPT1, TRPV1, TRPV4, TRPV6, TRRAP, TRUB1, TSACC, TSC1, TSC2, TSC22D1, TSC22D2, TSEN15, TSEN2, TSEN34, TSFM, TSG101, TSGA10, TSHR, TSHZ2, TSHZ3, TSLIG2,
TSLIG3C, TSNARE1, TSNAX, TSNAX-DISC1, TSNAX-DT, TSPAN12, TSPAN2, TSPAN31, TSPAN5, TSPAN9, TSPEAR, TSPEAR-AS1, TSPOAP1, TSPOAP1-AS1, TSPY12P, TSR1, TSR2, TSR3, TSSC4, TSSK3, TSSK6, TSTD2, TSTD3, TTBK1, TTC14,
TTC14-DT, TTC17, TTC23, TTC23-AS1, TTC27, TTC33, TTC38, TTC39A, TTC39B, TTC41P, TTC6, TTC7A, TTF1, TTF2, TTK, TTL, TTLL4, TTLL7, TTLL9, TTPAL, TTYH1, TTYH3, TUBA1C, TUBB, TUBB1,
TUBB2A, TUBB4B, TUBB8P4, TUBG2, TUBGCP3, TUFT1, TULP3, TUSC2, TUT1, TVP23B, TWIST1, TXLNGY, TXN2, TXNDC12, TXNDC15, TXNDC17, TXNDC5, TXNRD1, TXNRD2, TYK2, TYRO3, TYW1B, TZMP1, U2AF1L4, U2AF2,
U2SURP, U2SURP-AS1, UAP1, UAP1L1, UBA1, UBA2, UBA5, UBAC1, UBAP1, UBAP2, UBAP2L, UBB, UBC, UBE2C, UBE2D1, UBE2D3, UBE2D4, UBE2E2, UBE2E2-DT, UBE2E3, UBE2F, UBE2F-SCLY, UBE2Q2, UBE2Q2P13, UBE2T,
UBE3C, UBE4A, UBIAD1, UBL7, UBL7-DT, UBN1, UBOX5, UBQLN2, UBQLN4, UBR1, UBR3, UBR4, UBR5, UBR7, UBXN1, UBXN10, UBXN2B, UBXN6, UBXN7, UCHL1, UCHL1-DT, UCHL3, UCHL5, UCKL1, UCP2,
UEVLD, UFD1, UFL1, UGCG, UGGT1, UGGT2, UHMK1, UHRF1, UIMC1, ULK1, ULK3, ULK4, UMAD1, UNC119, UNC13B, UNC45A, UNC50, UNC79, UNC93B1, UNK, UNKL, UPB1, UPF1, UPF2, UPF3A,
UPF3B, UQCC5, UQCC6, UQCR10, URB2, URGCP, URGCP-MRPS24, UROD, USB1, USE1, USF1, USF2, USH1C, USP1, USP13, USP14, USP15, USP2, USP2-AS1, USP21, USP25, USP28, USP31, USP35, USP36,
USP39, USP4, USP42, USP43, USP45, USP46, USP54, USP6NL, USP7, USPL1, UTP11, UTP15, UTP4, UXS1, VAMP1, VAMP3, VAMP4, VAMP8, VANGL2, VAPA, VARS1, VARS2, VAT1L, VAV2, VCAN,
VCF2, VCP, VCPKMT, VDAC1, VDR, VEGFA, VEGFC, VEPH1, VEZF1, VEZT, VGLL4, VHL, VIPAS39, VIRMA, VIRMA-DT, VKORC1, VMA22, VMAC, VOPP1, VPS11, VPS28, VPS33B-DT, VPS35, VPS36, VPS37B,
VPS37C, VPS51, VPS51P1, VPS54, VPS72, VPS8, VPS9D1, VRK3, VRTN, VSIG10, VSIG2, VSIR, VSX1, VTI1B, VTN, WAC, WARS1, WASF2, WASHC2C, WASHC2FP, WASHC3, WASHC4, WASHC5, WBP4, WDCP,
WDFY2, WDFY3, WDFY3-AS2, WDR11, WDR11-DT, WDR12, WDR13, WDR17, WDR19, WDR25, WDR27, WDR31, WDR33, WDR35, WDR36, WDR38, WDR41, WDR44, WDR53, WDR59, WDR62, WDR70, WDR72, WDR74, WDR76,
WDR81, WDR83, WDR83OS, WDR89, WDR90, WDR91, WFDC3, WHAMM, WHRN, WIF1, WIPF2, WIPI1, WIPI2, WIZ, WNK2, WNT16, WNT2B, WNT5B, WRAP53, WTAP, WTAPP1, WTIP, WWOX, WWP1, WWP2,
WWTR1, XBP1, XIAP, XIAPP3, XKR4, XKR4-AS1, XKR6, XKR7, XNDC1N, XPA, XPC, XPNPEP3, XPO6, XPOT, XPOTP1, XRCC1, XRCC2, XRCC5, XRN1, XRN2, XTBD1, XXYLT1, YAE1, YAE1-DT, YAF2,
YAP1P1, YBEY, YBX1, YBX1P7, YBX3, YEATS4, YIF1A, YIF1B, YIPF1, YIPF2, YIPF7, YJU2B, YOD1, YPEL1, YPEL2, YPEL4, YPEL5, YRDC, YTHDC1, YTHDC2, YTHDF1, YTHDF2, YTHDF3, YWHAQ, YY1,
Y_RNA, Z82185.1, Z85994.1, Z93930.2, Z95114.4, Z97653.1, Z98752.4, Z98884.1, Z99572.1, Z99774.1, Z99943.1, ZACN, ZAP70, ZBBX, ZBED3, ZBED3-AS1, ZBED4, ZBED5, ZBED5-AS1, ZBED8, ZBED8L, ZBTB1, ZBTB10, ZBTB17, ZBTB18,
ZBTB20, ZBTB24, ZBTB25, ZBTB32, ZBTB34, ZBTB37, ZBTB38, ZBTB4, ZBTB44, ZBTB44-DT, ZBTB6, ZC2HC1A, ZC2HC1C, ZC3H10, ZC3H18, ZC3H6, ZC3H7A, ZC4H2, ZCCHC17, ZCCHC2, ZCCHC4, ZCCHC8, ZCRB1, ZCWPW1, ZDHHC11,
ZDHHC15, ZDHHC16, ZDHHC17, ZDHHC2, ZDHHC21, ZDHHC22, ZDHHC23, ZDHHC24, ZDHHC6, ZDHHC8, ZDHHC8BP, ZEB1, ZEB1-AS1, ZFAND1, ZFAND2A-DT, ZFAND6, ZFC3H1, ZFHX3, ZFHX3-AS1, ZFP3, ZFP3-DT, ZFP30, ZFP36, ZFP69, ZFP69B,
ZFP91P1, ZFPM1-AS1, ZFPM2, ZFTRAF1, ZFX, ZFYVE1, ZFYVE9, ZGLP1, ZGPAT, ZHX1, ZHX1-C8orf76, ZHX3, ZKSCAN5, ZKSCAN7, ZKSCAN8, ZMAT1, ZMAT3, ZMAT5, ZMIZ1-AS1, ZMPSTE24, ZMYM4, ZMYM6, ZMYND11, ZMYND19, ZMYND8,
ZNF100, ZNF114, ZNF121, ZNF133, ZNF140, ZNF143, ZNF143-AS1, ZNF146, ZNF148, ZNF177, ZNF18, ZNF180, ZNF184, ZNF189, ZNF19, ZNF2, ZNF200, ZNF202, ZNF212, ZNF213, ZNF213-AS1, ZNF217, ZNF219, ZNF227, ZNF23,
ZNF232, ZNF232-AS1, ZNF233, ZNF236, ZNF236-DT, ZNF239, ZNF25, ZNF25-DT, ZNF251, ZNF252P, ZNF260, ZNF266, ZNF267, ZNF274, ZNF281, ZNF282, ZNF283, ZNF285, ZNF286A, ZNF292, ZNF311, ZNF319, ZNF321P, ZNF322, ZNF326,
ZNF331, ZNF333, ZNF341-AS1, ZNF343, ZNF346, ZNF347, ZNF354B, ZNF358, ZNF382, ZNF384, ZNF385A, ZNF395, ZNF398, ZNF407, ZNF407-AS1, ZNF408, ZNF419, ZNF420, ZNF423, ZNF425, ZNF43, ZNF432, ZNF433-AS1, ZNF436, ZNF436-AS1,
ZNF438, ZNF440, ZNF445, ZNF451, ZNF460-AS1, ZNF473, ZNF485, ZNF488, ZNF490, ZNF503-AS2, ZNF514, ZNF516, ZNF518A, ZNF521, ZNF524, ZNF525, ZNF527, ZNF529, ZNF544, ZNF547, ZNF548, ZNF555, ZNF561, ZNF561-AS1, ZNF562,
ZNF564, ZNF565, ZNF567, ZNF568, ZNF569, ZNF570, ZNF574, ZNF578, ZNF580, ZNF581, ZNF582, ZNF582-DT, ZNF584, ZNF586, ZNF593, ZNF594, ZNF594-DT, ZNF598, ZNF607, ZNF610, ZNF614, ZNF615, ZNF616, ZNF620, ZNF623,
ZNF628, ZNF639, ZNF649, ZNF652-AS1, ZNF653, ZNF655, ZNF668, ZNF675, ZNF688, ZNF696, ZNF699, ZNF706, ZNF71, ZNF710, ZNF713, ZNF721, ZNF736, ZNF74, ZNF747, ZNF747-DT, ZNF750, ZNF75A, ZNF76, ZNF766, ZNF767P,
ZNF768, ZNF77, ZNF770, ZNF773, ZNF775, ZNF781, ZNF782, ZNF784, ZNF785, ZNF787, ZNF790, ZNF8, ZNF8-DT, ZNF8-ERVK3-1, ZNF800, ZNF804B, ZNF808, ZNF813, ZNF816, ZNF816-ZNF321P, ZNF818P, ZNF821, ZNF827, ZNF83, ZNF830,
ZNF836, ZNF839, ZNF84, ZNF84-DT, ZNF841, ZNF845, ZNF852, ZNF875, ZNF879, ZNF888, ZNHIT1, ZNHIT3, ZNRF1, ZNRF3, ZP3, ZPBP, ZRSR2, ZSCAN16-AS1, ZSCAN20, ZSCAN25, ZSCAN26, ZSCAN30, ZSCAN31, ZSWIM3, ZSWIM7,
ZSWIM8, ZXDC, ZZZ3

Factor: KDM6B (lysine demethylase 6B)
